# taniborbactam

Organism: Homo sapiens
Source: Probes & Drugs

Targets (6):
- BLAZ: inhibitor
- OXA-10: inhibitor; covalent
- AMPC: inhibitor; covalent
- BLACTX-M-15: inhibitor; covalent
- KPC-2: inhibitor; covalent
- BLANDM-1: biochemical pActivity 6.74
